Disease: Platelet-Activating Factor Acetylhydrolase Deficiency
Species: Rattus norvegicus
Database: Rat Genome Database disease ontology annotations
Identifier: DOID:9000204
Synonyms: PAFAD
Parent terms: is a asthma
Evidence codes: ISO sequence orthology

Genes annotated directly (1):
- Pla2g7 (phospholipase A2 group VII): ISO from CTD; ISO from OMIM; ISO from ClinVar PMID:10733466
